Organism: Xenopus tropicalis
Source: Gene Ontology annotations
Aspect: biological process
Evidence codes: IBA biological aspect of ancestor

Genes annotated directly: involved in, IBA (5):
kcne1, kcnh2, kcnh6, scn1b, scn3b

GO term: regulation of heart rate by cardiac conduction
A cardiac conduction process that modulates the frequency or rate of heart contraction.
Identifier: GO:0086091
Parent terms: is a regulation of heart rate; is a cardiac conduction
